Phenotype: abdominal 2 lateral monoscolopidial chordotonal organ lch1
Species: Drosophila melanogaster
Database: FlyBase phenotype annotations (phenotypic class, or the anatomical structure affected)
Description: Any abdominal lateral monoscolopidial chordotonal organ lch1 (FBbt:00002823) that is part of some abdominal segment 2 (FBbt:00000023).
Identifier: FBbt:00002825
Parent terms: is a abdominal lateral monoscolopidial chordotonal organ lch1; part of larval abdominal segment 2

Genes whose perturbation gives this phenotype (2):
- lola (longitudinals lacking): lola<2B13> PMID:8050351; lola<5D2> PMID:8050351
- Nrg (Neuroglian): Nrg<l10> (heat sensitive) PMID:9058324
